# MIR142

Organism: Homo sapiens
Source: miEAA, NPInter mature

microRNAs (11):
hsa-miR-6893-3p, hsa-miR-331-3p, hsa-miR-370-3p, hsa-miR-874-3p, hsa-miR-28-3p, hsa-miR-495-3p, hsa-miR-708-3p, hsa-miR-665, hsa-miR-5688, hsa-miR-3139, hsa-miR-149-3p
